# aminocarboxymuconate-semialdehyde decarboxylase activity

Organism: Caenorhabditis elegans
Source: Gene Ontology annotations
Aspect: molecular function
Evidence codes: IEA electronic annotation; ISS sequence or structural similarity

Catalysis of the reaction: 2-amino-3-carboxymuconate 6-semialdehyde + H+ = 2-aminomuconate 6-semialdehyde + CO2.

Genes annotated directly (1):
- acsd-1 (2-amino-3-carboxymuconate-6-semialdehyde decarboxylase): enables, IEA; ISS

Identifier: GO:0001760
Synonyms: ACMSD activity
Parent terms: is a carboxy-lyase activity
